LPAR2
Homo sapiens, Harmonizome dataset Pathway Commons Protein-Protein Interactions

lysophosphatidic acid receptor 2. This gene encodes a member of family I of the G protein-coupled receptors, as well as the EDG family of proteins. This protein functions as a lysophosphatidic acid (LPA) receptor and contributes to Ca2+ mobilization, a critical cellular response to LPA in cells, through association with Gi and Gq proteins. An alternative splice variant has been described but its full length sequence has not been determined. [provided by RefSeq, Jul 2008] (NCBI Entrez Gene Database, 9170)

Link: http://www.ncbi.nlm.nih.gov/gene/9170
Set type: interacting protein
Association: protein-protein associations from low-throughput or high-throughput protein-protein interaction data
Measurement: association by data aggregation

Genes (91):
ARHGAP35, ARHGEF11, ARHGEF12, ARID1A, ARNT2, ATF7, ATXN1, BCL11A, BCL6, CACNA1A, CFTR, CSMD1, DDX6, DNAH9, DROSHA, E2F3, EBF1, EGFR, EHMT1, EIF2AK3, EIF4ENIF1, ELF1, EPHB6, ERCC5, FOS,
GAB1, GNA11, GNA14, GNA15, GNAQ, HDAC4, HDAC5, HDAC9, HELZ2, HNF1A, HSF4, IDI2, JUN, KDM2A, KIF13B, KMT2B, LPAR4, LSM1, LYN, MAPK8IP3, MED23, MTMR6, NCOR2, NFKB1, NFKBIA,
NHERF1, NHERF2, NKRF, OLA1, OSBPL1A, PANX3, PARP12, PCDH9, PIK3CB, PIK3R1, PLCB3, PLD2, PLPP3, POU2F3, PPARGC1A, PTK2, PTK2B, RELA, RHOA, RHOB, RHOC, SAE1, SENP7, SIN3A, SIVA1,
SLC9A2, SMO, SPEN, SPTLC2, TBL1XR1, TNFRSF8, TRAF3IP3, TRIB3, TRIP6, UTP6, WDR35, WNK4, WNT16, YY1, ZMYND8, ZNF443
